Organism: Homo sapiens
Source: miEAA, miRTarBase mature

microRNAs (13):
hsa-miR-1252-3p, hsa-miR-577, hsa-miR-524-5p, hsa-miR-23b-3p, hsa-miR-23c, hsa-miR-23a-3p, hsa-miR-21-5p, hsa-miR-323a-3p, hsa-miR-520d-5p, hsa-miR-3646, hsa-miR-130a-5p, hsa-miR-548m, hsa-miR-634

microRNA set: TSNAX
